Organism: Homo sapiens
Source: miEAA, NPInter mature

microRNAs (3):
- hsa-miR-103a-2-5p
- hsa-miR-16-1-3p
- hsa-miR-195-3p

microRNA set: NONHSAG053624
